# negative regulation of centrosome duplication

Organism: Canis lupus familiaris
Source: Gene Ontology annotations
Aspect: biological process
Evidence codes: IEA electronic annotation

Any process that decreases the frequency, rate or extent of centrosome duplication. Centrosome duplication is the replication of a centrosome, a structure comprised of a pair of centrioles and peri-centriolar material from which a microtubule spindle apparatus is organized.

Genes annotated directly (3):
- CCNF (cyclin F): involved in, IEA
- CENATAC (centrosomal AT-AC splicing factor): involved in, IEA
- TMEM67 (transmembrane protein 67): involved in, IEA

Further genes annotated to more specific terms (4):
SAXO6 RBM14 CDK5RAP2 KAT2A

Identifier: GO:0010826
Parent terms: is a regulation of centrosome duplication; is a negative regulation of centrosome cycle
Regulates: negatively regulates centrosome duplication
Child terms with annotated genes: negative regulation of centriole replication (4)
